# TFMPP

Organism: Homo sapiens
Source: Harmonizome dataset DGIdb Drug Targets 2026
Set type: drug
Association: protein-drug associations by data aggregation and curation
Measurement: association by data aggregation

Genes (8):
HTR1F, HTR1E, HTR6, HTR1D, HTR1B, HTR2B, HTR2C, HTR2A

Link: https://dgidb.org/results?searchType=drug&searchTerms=TFMPP
